GO term: response to cisplatin
Species: Homo sapiens
Database: Gene Ontology annotations
Description: Any process that results in a change in state or activity of a cell or an organism (in terms of movement, secretion, enzyme production, gene expression, etc.) as a result of a cisplatin stimulus.
Identifier: GO:0072718
Parent terms: is a response to chemical
Child terms with annotated genes: cellular response to cisplatin (3)
Aspect: biological process
Evidence codes: IEA electronic annotation

Genes annotated directly (3):
- BOK (BCL2 family apoptosis regulator BOK): involved in, IEA
- NFKBIZ (NFKB inhibitor zeta): involved in, IEA
- XPC (XPC complex subunit, DNA damage recognition and repair factor): involved in, IEA

Further genes annotated to more specific terms (3):
DDX11 RAD51 TIMELESS
